Dentinogenesis imperfecta
Homo sapiens, Human Phenotype Ontology gene annotations

Developmental dysplasia of dentin.

Identifier: HP:0000703
Parent terms: is a Abnormal dentin morphology; is a Abnormal odontoid tissue morphology
Child terms with annotated genes: Odontodysplasia (2); Dentinogenesis imperfecta limited to primary teeth (1)

Genes with this phenotype in their diseases (13):
- B3GALT6 (beta-1,3-galactosyltransferase 6): B3GALT6-related spondylodysplastic Ehlers-Danlos syndrome (ORPHA:536467, occasional)
- COL1A1 (collagen type I alpha 1 chain): osteogenesis imperfecta type 3 (OMIM:259420); osteogenesis imperfecta type 4 (OMIM:166220); osteogenesis imperfecta type 1 (OMIM:166200, occasional); 1 more
- COL1A2 (collagen type I alpha 2 chain): osteogenesis imperfecta type 3 (OMIM:259420); osteogenesis imperfecta type 4 (OMIM:166220); Arthrochalasia Ehlers-Danlos syndrome (ORPHA:1899, occasional)
- DSPP (dentin sialophosphoprotein): dentinogenesis imperfecta type 3 (OMIM:125500); dentinogenesis imperfecta type 2 (OMIM:125490); deafness, autosomal dominant 39, with dentinogenesis imperfecta 1 (OMIM:605594)
- FKBP10 (FKBP prolyl isomerase 10): osteogenesis imperfecta type 11 (OMIM:610968, 3/22)
- MIA3 (MIA SH3 domain ER export factor 3): odontochondrodysplasia 2 with hearing loss and diabetes (OMIM:619269, 4/4)
- P4HB (prolyl 4-hydroxylase subunit beta): Cole-Carpenter syndrome 1 (OMIM:112240, 1/2)
- PPIB (peptidylprolyl isomerase B): osteogenesis imperfecta type 9 (OMIM:259440, 10/11)
- SEC24D (SEC24 homolog D, COPII component): Cole-Carpenter syndrome 2 (OMIM:616294)
- SERPINH1 (serpin family H member 1): osteogenesis imperfecta type 10 (OMIM:613848, 1/1)
- STAT3 (signal transducer and activator of transcription 3): Autosomal dominant hyper-IgE syndrome due to STAT3 deficiency (ORPHA:2314, frequent)
- TRIP11 (thyroid hormone receptor interactor 11): Odontochondrodysplasia (ORPHA:166272, very frequent); Odontochondrodysplasia 1 (OMIM:184260, 7/10)
- ZNF469 (zinc finger protein 469): brittle cornea syndrome 1 (OMIM:229200)

Genes in whose patients this phenotype was looked for and not seen (10):
- BMP1 (bone morphogenetic protein 1): osteogenesis imperfecta type 13 (OMIM:614856, 0/2)
- CCDC134 (coiled-coil domain containing 134): osteogenesis imperfecta, type XXII (OMIM:619795, 0/3)
- CRTAP (cartilage associated protein): osteogenesis imperfecta type 7 (OMIM:610682, 0/8)
- IFITM5 (interferon induced transmembrane protein 5): osteogenesis imperfecta type 5 (OMIM:610967, 0/7)
- MBTPS2 (membrane bound transcription factor peptidase, site 2): osteogenesis imperfecta, type 19 (OMIM:301014, 0/8)
- P3H1 (prolyl 3-hydroxylase 1): osteogenesis imperfecta type 8 (OMIM:610915, 0/2)
- SERPINF1 (serpin family F member 1): osteogenesis imperfecta type 6 (OMIM:613982, 0/4)
- SP7 (Sp7 transcription factor): osteogenesis imperfecta type 12 (OMIM:613849, 0/1)
- SPARC (secreted protein acidic and cysteine rich): osteogenesis imperfecta type 17 (OMIM:616507, 0/2)
- TMEM38B (transmembrane protein 38B): osteogenesis imperfecta type 14 (OMIM:615066, 0/2)

Further genes annotated to more specific terms (1):
- PHEX (phosphate regulating endopeptidase X-linked)
